autosomal recessive congenital ichthyosis 6
Xenopus tropicalis, Alliance of Genome Resources disease annotations

An autosomal recessive congenital ichthyosis characterized by generalized ichthyosis, hyperkeratosis, parakeratosis and moderate acanthosis that has material basis in homozygous or compound heterozygous mutation in the NIPAL4 gene on chromosome 5q33.

Identifier: DOID:0060715
Synonyms: ARCI6; autosomal recessive congenital ichthyosis, NIPAL4-related; ichthyosis, NIPAL4-related; NIPAL4-RELATED CONDITION; NIPAL4-RELATED DISORDERS
Parent terms: is a autosomal recessive congenital ichthyosis
Evidence codes: IEA electronic annotation

Associated genes (1):
- nipal4 (NIPA-like domain containing 4): implicated via orthology, IEA based on NIPAL4 (Hsa)
